female-restricted Wieacker-Wolff syndrome
Xenopus tropicalis, Alliance of Genome Resources disease annotations

A syndromic X-linked intellectual disability that has material basis in heterozygous mutation in the ZC4H2 gene on chromosome Xq11.

Identifier: DOID:0061015
Synonyms: WIEACKER-WOLFF SYNDROME, FEMALE-RESTRICTED; WRWFFR
Parent terms: is a syndromic X-linked intellectual disability; is a X-linked dominant disease
Evidence codes: IEA electronic annotation

Associated genes (1):
- zc4h2 (zinc finger, C4H2 domain containing): implicated via orthology, IEA based on ZC4H2 (Hsa)
